Phenotype: resistance to chemicals: decreased (CHEBI:18320)
Species: Candida albicans SC5314
Database: Candida Genome Database phenotype annotations
Parent terms: is a resistance to chemicals: decreased

Genes whose perturbation gives this phenotype (1):
- ROT1 (Rot1p): repressible, heterozygous diploid, classical genetics, under repressive conditions PMID:42042339
